PMC8851282-mmc2.xlsx-abt up-Gene Old Names
Homo sapiens, Enrichr library Rummagene signatures

Study: PMC8851282
Set type: gene sets mined from supplementary tables of open-access papers
Resource: https://rummagene.com/

Labelled up (175):
GLUD2, SLC25A5, TMEM14C, CTSV, CSRP1, HNRNPAB, PRG4, VCAN, NR4A2, RPS4X, ZNHIT1, CCL19, XBP1, CXCL13, HNRNPF, TMEM14EP, LAMTOR2, RAB9A, CCL8, ADGRD1, SIGMAR1, RPSA, SCARB2, MAPK9, CCL2,
EEF2, RHOG, SERPINA3, DYNLL1, NOP56, TMEM248, TEN1, SLC29A1, ANXA7, SF1, CDK11A, FTH1, EIF4A3, GAPDH, TMEM14DP, EIF3B, NFKBIA, CDK11B, TUBA1C, RPL6, TIMM13, SIRPA, TOMM5, RAB5C, P3H3,
GET4, RCAN1, IFNGR2, PTP4A2, MSRB1, SRXN1, MZT2B, PDIA6, IL1R2, RPL29, CXCL3, PTX3, CLNS1A, EIF2S3B, MRPL12, C1QBP, GLUD1, MT-ND2, EIF2S3, STEAP4, HPRT1, TMEM258, GADD45A, SAT1, SNX21,
ADH1A, CXCL2, EMC3, PRMT1, CTSL, CBR1, UFM1, MOB3C, UQCRB, RPSA2, S100A6, IL6, CTSD, LTBR, TINAGL1, PITPNA, TGFBR2, RPL39, SMS, CHRDL1, ADH1C, CCL11, NOP10, DPH3P1, CXCL1,
NDRG1, LLPH, FDX2, TM4SF1, PIM1, EIF3H, LMAN2, RSRP1, EHD1, KIF2A, ARCN1, NDUFAF3, PDIA3, IL17RA, COL18A1, ATG5, SEC22B, EGR2, YBX3, CCT8, HSPA5, TMEM242, ADH1B, NRBP1, RPL13A,
LGMN, SLC25A3, TSPAN4, CIBAR1, CKB, IFNGR1, AKIRIN2, RPL36A, SRM, MANF, MPC2, TMEM14B, GAS6, DNAJC3, RPL10A, HDLBP, PSMC4, RAB2A, ATP5MC1, CCL13, CHODL, TSC22D3, VMP1, LGALS2, DYNLRB1,
ISG15, CXCL14, PPP1R14B, JAK1, HAS1, RELA, PNRC1, CD47, RPLP2, FNDC1, GCLM, EIF3I, DPH3, CERS2, BAG6, EHD4, R3HDM4, TPM2, GGNBP2, MIEN1, HYPK, MT-ND5, CFL1, MZT2A, SEC11C
